Organism: Gallus gallus
Source: Gene Ontology annotations
Aspect: molecular function
Evidence codes: IBA biological aspect of ancestor

Genes annotated directly (1):
- ILVBL: enables, IBA

GO term: acetolactate synthase activity
Catalysis of the reaction: H+ + 2 pyruvate = (2S)-2-acetolactate + CO2. Can also convert 2-oxobutanoate and pyruvate to (S)-2-ethyl-2-hydroxy-3-oxobutanoate.
Identifier: GO:0003984
Parent terms: is a transketolase or transaldolase activity
